PMC10126922-mmc1.docx-0-ARID5B ARID5B
Homo sapiens, Enrichr library Rummagene transcription factors

Study: PMC10126922
Set type: gene sets mined from supplementary tables of open-access papers
Resource: https://rummagene.com/

Genes (26):
BCL6 BRIP1 CCND3 CDKN2A CDKN2B CSF3R DKC1 EGR1 FAT1 GATA2 H1-4 ID3 IRF8 KMT2A MAP2K1 MYCN NOTCH4 NSD2 PHF6 PPM1D PTPN1 RRAGC SGK1 SRP72 TBL1XR1
TOX
